hsa-miR-193a-5p
Homo sapiens, Harmonizome dataset TargetScan Predicted Nonconserved microRNA Targets

Link: http://www.targetscan.org/cgi-bin/targetscan/vert_70/targetscan.cgi?mirg=hsa-miR-193a-5p
Set type: microRNA
Association: target gene-microRNA associations predicted using nonconserved miRNA seed sequences
Measurement: association by computational motif search

Genes (377):
CYTH3, ZNHIT6, BRME1, BLID, OTOR, XYLB, SLC4A8, KDELR3, NT5DC1, CYTH2, KLRD1, DMRT2, PSG8, COMMD6, HYKK, PDE1C, ZNF875, PLCG2, WDR55, WSB2, KIF18A, DSCAML1, ACP3, RAB3IP, OGFRL1,
RSAD1, CDADC1, ENTPD5, CTRL, RPAIN, ZSCAN32, BDH1, RHOBTB3, CEBPG, ERBB2, BARX2, MRPL35, PNP, ALG10, ADH6, TCHH, VEGFB, DHX34, TRAT1, CD27, ARID1B, LNPK, HLA-F, ZSCAN20, PHACTR3,
PAPOLG, RIGI, BCL7A, SCYL2, THEMIS, ASXL3, SBSPON, GOLGA6D, GOLGA6C, MON1B, GOLGA6A, DNTTIP2, LIX1, RAD51B, GREB1, MGAT4A, NETO2, RARB, GOLGA6B, PSG7, RPRM, SRR, SACK1A, MOCS1, ZNF844,
ZFP90, FBXL3, TCF20, WARS1, ITK, BYSL, SPANXN5, BACE2, CARD8, CHTF8, HIBCH, NCMAP, ABCG5, OMD, MRPS27, USP51, GOLGA8A, PSG1, NKIRAS1, BCL2L11, ZMYM4, GOLGA8B, MYO15A, SLC12A8, PSG4,
LHFPL1, C10orf62, DCLK1, HAL, FADD, NRXN1, CCDC198, IQCF6, BIN3, SLC66A1LP, S100PBP, BCL7C, CPXM2, ZNF446, F13A1, FAM167A, ERVV-2, SRD5A2, JAKMIP3, PIGZ, SLC13A2, EIF2S2, SPTSSA, GOLGA6L10, GOLGA6L9,
KRTAP5-9, MSL1, SULF1, RNF2, POLR1H, SYNPO2L, NANOS3, NET1, SBF2, TMEM215, BCL2L15, NSFL1C, LDB3, UBE2Q1, CC2D2B, DCAF1, RORC, CIP2A, LCN15, ERVFRD-1, BAHCC1, SHARPIN, ZNF691, BRCC3, PITPNA,
ABCC5, TRIM23, TRARG1, ANPEP, ICMT, CA7, PHF20L1, PANX1, ABCC1, NF2, PABIR3, ERN1, CERS1, SF3A3, ERVV-1, ZC3H12D, KNDC1, SUSD4, TLCD2, OLFM3, ITPRIP, C2orf69, MRTFB, SIGLEC6, ZFAND1,
NDUFA9, ZNF300, TRIM36, KIF24, OLIG3, DTX3L, HBD, CHMP1B, TPD52L3, RORB, ZGLP1, IFNA8, IL1RAP, FGG, TMEM14C, SIM2, CYP4F22, LMF1, P2RY6, ACBD4, ZCCHC4, CALCRL, IGFBP4, SLC25A47, PDZD9,
PABIR2, CXCR2, TRIM2, PLCXD2, FAM218A, FPR3, EIF2S1, KLHL27, MYH10, BAAT, ATP5MG, YES1, PCBD1, PHF12, KIAA1671, HCRTR1, RSPO4, MASP1, CD300LB, ARMC1, SWT1, CMPK1, SLC30A10, NFS1, SLC49A4,
ACTR1A, SLC22A4, WHAMM, NT5C1B, ATP5F1D, NEFL, ZNF385C, ZC3H6, DBF4, ATP8B3, CPA6, ACVR2A, TIPARP, WDFY2, SPATA31D4, COPB1, PLCB1, FGGY, YTHDF1, HDGF, ALKBH6, CYP4F2, CRACR2A, ZNF784, ZNF57,
TC2N, ZMYM2, ZNF627, DPYSL3, MAGEB2, NQO1, DLX5, DUSP5, CYP4F3, TPRG1, ZNF776, SPOCK1, RGS11, COL23A1, ATAD2, MPV17L, USH1C, PIP4K2A, IL12B, CRY1, CYP19A1, SLC7A2, ATF5, POTEM, GPX8,
TMEM254, PCDH11X, THEMIS2, LEP, CASTOR3P, APPBP2, UBTF, CMIP, ZFP3, TNFRSF21, PLEKHA2, USP8, DSE, MACF1, UBIAD1, MTRNR2L8, INAVA, RHOBTB1, TEX22, ZNF628, CTSS, PCDH11Y, PMAIP1, ELOB, DORIP1,
MEX3A, EXOC3L2, AFAP1L1, TAF7L, DSCR4, C1RL, CFAP70, CILK1, H2BW2, UCN, CACNG8, ADRB2, CDC23, PORCN, EIF3A, TTC3, ETV3, MTURN, ZNRF3, LRRC27, SIGLEC5, TSEN15, FANCD2, FXYD3, TCTA,
ABRAXAS2, UBAC2, TNFSF14, SP3, GOT2, CD300LG, KLHL22, RTL10, ANGPT2, UBL3, MECR, VNN1, CYP1A1, GOLGA1, FGF11, FIGNL1, ADGRA2, OVCA2, MTMR14, DUS4L, GGCX, C8orf33, RPA4, DPH1, TUBA1A,
BICD2, GALNT15, BCL11A, RASSF2, ELAPOR2, CYRIA, GBP5, SLC18A1, ARFRP1, TCEAL6, SPON1, TYRP1, PPME1, KIF14, ARHGEF33, ABHD16A, ADPRH, CCM2L, ZNF562, ZBTB1, HSPB6, F3, TSPAN2, TREX1, AKAP11,
CLP1, MLXIP
